# intestine (part 1 of 9)

Organism: Caenorhabditis elegans
Source: WormBase anatomy annotations
Further genes annotated only to more specific terms: 619

A chain of very large cuboidal cells forming a wide central lumen in which food arrives from the posterior pharynx, is digested, and from which waste products proceed to the rectum.  Intestinal rings form in groups of two and four cells surrounding the common lumen; thus the epithelium is only one cell deep at any point, with neighboring cells firmly secured to their neighbors by apical adherens junctions.  These cells have very large nuclei and many large vacuoles, yolk granules, and other inclusions; the latter increase in number and electron density as the animal ages.

Genes expressed here (2142):
- pxf-1 (Rap guanine nucleotide exchange factor;Rap guanine nucleotide exchange factor 2): WBPaper00024891
- cdr-6: WBPaper00006525 | enriched, WBPaper00037950; WBPaper00049334
- clh-3: WBPaper00003797 | enriched, WBPaper00040985
- Y54F10AM.8: enriched, WBPaper00028802; WBPaper00037950; WBPaper00049334; 3 more
- ola-1: WBPaper00006525; WBPaper00038444; WBPaper00064143 | enriched, WBPaper00026980; WBPaper00029359
- R11F4.1: WBPaper00006525 | enriched, WBPaper00037950; WBPaper00061340
- nra-4: WBPaper00006525; WBPaper00034730 | enriched, WBPaper00037950
- btb-16: enriched, WBPaper00026980; WBPaper00037950; WBPaper00065841
- nspg-9: enriched, WBPaper00037950; WBPaper00049334; WBPaper00051039; 2 more
- pals-2: WBPaper00053300 | enriched, WBPaper00037950
- tkt-1: WBPaper00006525 | enriched, WBPaper00026980; WBPaper00029359; WBPaper00037950; 1 more
- clec-187: enriched, WBPaper00026980; WBPaper00037950; WBPaper00049334; 2 more
- mrg-1 (Mortality factor related protein 1): WBPaper00028985
- Y37D8A.16: enriched, WBPaper00026980; WBPaper00037950; WBPaper00049334; 2 more
- ugt-52: enriched, WBPaper00037950; WBPaper00040985; WBPaper00051039; 1 more
- idh-1 (Isocitrate dehydrogenase): WBPaper00006525 | enriched, WBPaper00026980; WBPaper00029359
- bus-12: partial, WBPaper00037686
- hlh-11 (Helix-loop-helix protein 11): WBPaper00041419; WBPaper00035331 | enriched, WBPaper00026980; WBPaper00040985
- clec-73: partial, WBPaper00005281
- pfas-1: enriched, WBPaper00050990; WBPaper00051039; WBPaper00065841
- pmp-1: WBPaper00006525 | enriched, WBPaper00037950; WBPaper00049334; WBPaper00050990; 1 more
- lmp-1: WBPaper00028970; WBPaper00041456; WBPaper00050406 | enriched, WBPaper00026980; WBPaper00028802; WBPaper00037950
- nhr-76: WBPaper00003754; WBPaper00044293 | enriched, WBPaper00046338
- vps-32.1: WBPaper00006525; WBPaper00033139
- ugt-62: enriched, WBPaper00028802; WBPaper00037950; WBPaper00049334; 2 more
- rbc-1: WBPaper00027104
- cpr-6: enriched, WBPaper00026980; WBPaper00037950; WBPaper00051039; 3 more
- nhr-170: enriched, WBPaper00046338; WBPaper00049334; WBPaper00050990; 1 more
- B0272.3: WBPaper00006525 | enriched, WBPaper00026980; WBPaper00029359; WBPaper00037950
- prx-11: WBPaper00006525; WBPaper00029055 | enriched, WBPaper00029359; WBPaper00037950; WBPaper00049334; 1 more
- let-767: WBPaper00006204; WBPaper00031657; WBPaper00066679
- F57C12.2 (RING-type domain-containing protein): enriched, WBPaper00050990; WBPaper00051245
- trak-1: WBPaper00031987 | enriched, WBPaper00026980
- F19B2.5: enriched, WBPaper00026980; WBPaper00037950; WBPaper00040985; 2 more
- dod-24: enriched, WBPaper00037950; WBPaper00049334; WBPaper00051039; 1 more
- F09A5.2 (Putative tyrosine-protein kinase F09A5.2): enriched, WBPaper00037950; WBPaper00040985; WBPaper00049334; 1 more
- srp-6: WBPaper00031025 | enriched, WBPaper00050990
- pdp-1: WBPaper00038374
- Y66H1A.5: enriched, WBPaper00026980; WBPaper00037950; WBPaper00049334; 2 more
- isy-1 (Protein isy-1): WBPaper00054192 | enriched, WBPaper00026980
- F56F10.1: enriched, WBPaper00037950; WBPaper00049334; WBPaper00051039; 1 more
- F49C12.11: WBPaper00006525; WBPaper00036040 | enriched, WBPaper00026980 | partial, WBPaper00036040
- inx-17: WBPaper00034741 | enriched, WBPaper00026980; WBPaper00037950; WBPaper00049334; 2 more
- sbp-1: WBPaper00005707; WBPaper00024532; WBPaper00048645 | enriched, WBPaper00051039
- F31D4.8: enriched, WBPaper00026980; WBPaper00037950; WBPaper00040985; 2 more
- cho-1: partial, WBPaper00060815
- M02H5.8: enriched, WBPaper00026980; WBPaper00037950; WBPaper00051039; 2 more
- snap-29 (Soluble NSF attachment protein 29): WBPaper00038394; WBPaper00046045
- gon-2 (LSDAT_euk domain-containing protein;Transient receptor potential channel): WBPaper00026597
- kdin-1: WBPaper00006525; WBPaper00024370
- W02A2.9: enriched, WBPaper00037950; WBPaper00061340; WBPaper00065841
- daf-31: WBPaper00006525; WBPaper00045886 | enriched, WBPaper00026980
- Y113G7B.12: enriched, WBPaper00026980; WBPaper00037950; WBPaper00049334; 1 more
- nhr-226: WBPaper00029055 | enriched, WBPaper00037950; WBPaper00046338; WBPaper00050990; 1 more
- pycr-4: enriched, WBPaper00037950; WBPaper00050990; WBPaper00051245
- nlp-18: WBPaper00004975; WBPaper00062494
- fat-6: WBPaper00027749; WBPaper00029195 | enriched, WBPaper00026980; WBPaper00037950; WBPaper00040985; 1 more
- pop-1: WBPaper00002998; WBPaper00029055
- irx-1 (Putative iroquois-class homeodomain protein irx-1): WBPaper00029055 | enriched, WBPaper00040985; WBPaper00051039
- cua-1: WBPaper00003292; WBPaper00050460 | partial, WBPaper00050460
- ceh-88: WBPaper00006525; WBPaper00005281; WBPaper00029055 | enriched, WBPaper00026980; WBPaper00046338
- rnst-2: WBPaper00055004 | enriched, WBPaper00061340
- nhr-10: WBPaper00048645
- ceh-22: WBPaper00027082
- lys-4: enriched, WBPaper00026980; WBPaper00028802; WBPaper00037950; 3 more
- aldo-2: enriched, WBPaper00026980; WBPaper00037950; WBPaper00061651
- gpdh-2: WBPaper00006525; WBPaper00028383 | enriched, WBPaper00026980
- maph-9: WBPaper00006525 | enriched, WBPaper00049334
- nhr-180: WBPaper00029055 | enriched, WBPaper00037950; WBPaper00046338
- cnnm-1 (Metal transporter cnnm-1): WBPaper00050045
- mett-10: WBPaper00034719
- Y102A11A.2: WBPaper00006525 | enriched, WBPaper00029359; WBPaper00037950; WBPaper00050990
- ufc-1 (Ubiquitin-fold modifier-conjugating enzyme 1): WBPaper00042074
- nrf-5: WBPaper00026767; WBPaper00041220
- cyp-35C1: WBPaper00037704 | enriched, WBPaper00028802; WBPaper00037950; WBPaper00049334; 2 more
- spp-23: enriched, WBPaper00026980; WBPaper00049334; WBPaper00051039; 1 more
- adah-1: WBPaper00006525 | enriched, WBPaper00049334; WBPaper00051039
- msra-1: WBPaper00035203 | enriched, WBPaper00026980; WBPaper00051039
- nhr-41: WBPaper00006412 | enriched, WBPaper00046338
- pqbp-1.2: WBPaper00024977 | enriched, WBPaper00026980
- crh-1: WBPaper00050225
- inx-11: WBPaper00034741 | partial, WBPaper00005286
- dhs-18: enriched, WBPaper00026980; WBPaper00037950; WBPaper00049334; 3 more
- lon-2: WBPaper00029002; WBPaper00046364 | enriched, WBPaper00037950; WBPaper00040985; WBPaper00050990
- nspg-14: enriched, WBPaper00037950; WBPaper00049334; WBPaper00051039; 2 more
- K10D11.6: enriched, WBPaper00037950; WBPaper00049334; WBPaper00050990; 1 more
- php-3: enriched, WBPaper00037950; WBPaper00046338; WBPaper00050990 | partial, WBPaper00029055
- mbf-1: WBPaper00006525; WBPaper00041419 | enriched, WBPaper00026980
- ins-8: enriched, WBPaper00050990 | partial, WBPaper00042184
- nhr-43: WBPaper00029055 | partial, WBPaper00027683
- daf-2: WBPaper00006525; WBPaper00044474; WBPaper00045124; 2 more
- unc-32: WBPaper00004601 | enriched, WBPaper00051245
- pgp-5: WBPaper00024561; WBPaper00031023 | enriched, WBPaper00049334; WBPaper00051039
- F46G10.1: enriched, WBPaper00037950; WBPaper00049334; WBPaper00051039; 3 more
- ceh-27: enriched, WBPaper00029359; WBPaper00046338 | partial, WBPaper00006525
- ZK1307.1: enriched, WBPaper00026980; WBPaper00037950; WBPaper00051039; 2 more
- aman-2: WBPaper00006525; WBPaper00027768
- ilys-5: WBPaper00049981 | enriched, WBPaper00028802; WBPaper00049334; WBPaper00051039; 2 more
- gsp-4: enriched, WBPaper00050990 | partial, WBPaper00005831
- mxl-3: WBPaper00042295 | enriched, WBPaper00026980; WBPaper00040985
- pyk-2: WBPaper00006525; WBPaper00038444 | enriched, WBPaper00028802; WBPaper00037950; WBPaper00051039
- C15C8.7: WBPaper00006525 | enriched, WBPaper00029359; WBPaper00037950; WBPaper00040985
- clc-20 (DUF2975 domain-containing protein): enriched, WBPaper00026980; WBPaper00037950; WBPaper00065841
- cyp-14A2: WBPaper00031939 | enriched, WBPaper00051039
- glit-1: WBPaper00053621 | enriched, WBPaper00026980; WBPaper00029359; WBPaper00040985; 1 more
- cox-17: WBPaper00006525 | enriched, WBPaper00026980; WBPaper00029359; WBPaper00037950
- btb-9: enriched, WBPaper00037950; WBPaper00040985; WBPaper00049334; 1 more
- oac-31: enriched, WBPaper00040985; WBPaper00050990; WBPaper00065841
- oxy-5 (uncharacterized protein): WBPaper00037883
- elp-1: WBPaper00032363
- F42G4.5: enriched, WBPaper00037950; WBPaper00040985; WBPaper00049334; 1 more
- ZK1290.13: enriched, WBPaper00029359; WBPaper00037950; WBPaper00051039; 1 more
- nkb-1: WBPaper00044287 | enriched, WBPaper00026980
- atg-16.2: WBPaper00044410
- viln-1 (HP domain-containing protein): WBPaper00005281; WBPaper00006525 | enriched, WBPaper00029359
- spp-14: enriched, WBPaper00028802; WBPaper00037950; WBPaper00051039; 1 more
- dss-1: WBPaper00031869 | enriched, WBPaper00026980
- clec-165: enriched, WBPaper00026980; WBPaper00037950; WBPaper00050990; 1 more
- sma-1: WBPaper00061648; WBPaper00003094; WBPaper00025184; 2 more | enriched, WBPaper00037950; WBPaper00065841
- cct-4: WBPaper00006525; WBPaper00064889 | enriched, WBPaper00029359
- ifd-1: WBPaper00024590 | enriched, WBPaper00037950; WBPaper00050990; WBPaper00051039
- rps-17: WBPaper00006525 | enriched, WBPaper00026980; WBPaper00029359
- rme-1 (Dynamin-type G domain-containing protein): WBPaper00004718
- ZK418.7: enriched, WBPaper00037950; WBPaper00040985; WBPaper00049334; 1 more
- mbr-1: partial, WBPaper00026753
- tmed-4: enriched, WBPaper00029359; WBPaper00037950
- fat-7: WBPaper00006525; WBPaper00027749; WBPaper00029195; 1 more | enriched, WBPaper00026980; WBPaper00029359; WBPaper00049334; 1 more
- pha-4 (Defective pharyngeal development protein 4): WBPaper00006525; WBPaper00041419; WBPaper00003068; 4 more | enriched, WBPaper00029359; WBPaper00051039 | partial, WBPaper00002565; WBPaper00003134
- papl-1: enriched, WBPaper00026980; WBPaper00037950; WBPaper00049334; 1 more
- cah-5: WBPaper00038260; WBPaper00040634 | enriched, WBPaper00040985; WBPaper00049334; WBPaper00051039
- lys-1: WBPaper00005382; WBPaper00029438 | enriched, WBPaper00026980; WBPaper00028802; WBPaper00037950; 3 more
- K12H4.7 (Putative serine protease K12H4.7): WBPaper00028802 | enriched, WBPaper00028802; WBPaper00037950; WBPaper00049334; 3 more
- F49E12.10: enriched, WBPaper00037950; WBPaper00049334; WBPaper00050990; 1 more
- C49A9.9: enriched, WBPaper00026980; WBPaper00037950; WBPaper00050990; 2 more
- cgt-2: WBPaper00038174 | enriched, WBPaper00050990; WBPaper00051039
- mir-233: WBPaper00046303
- nhr-56: WBPaper00029055 | enriched, WBPaper00040985; WBPaper00046338; WBPaper00050990
- srb-7: WBPaper00006525; WBPaper00053510
- cytb-5.1: WBPaper00053474 | enriched, WBPaper00026980; WBPaper00049334; WBPaper00051039
- C31H5.6: enriched, WBPaper00026980; WBPaper00037950; WBPaper00049334; 2 more
- rfip-1: WBPaper00048760 | enriched, WBPaper00051039
- acs-7: enriched, WBPaper00026980; WBPaper00037950; WBPaper00050990; 2 more
- kqt-2: WBPaper00025059 | enriched, WBPaper00051039
- spt-16: WBPaper00055013
- rab-6.2: WBPaper00040563
- cnnm-3: WBPaper00006525; WBPaper00050045 | enriched, WBPaper00026980; WBPaper00050990; WBPaper00051039
- C29H12.2: WBPaper00006525 | enriched, WBPaper00026980; WBPaper00029359
- W04B5.3: enriched, WBPaper00051039; WBPaper00051245; WBPaper00065841
- dod-6 (ShKT domain-containing protein): enriched, WBPaper00026980; WBPaper00028802
- ZK384.7: enriched, WBPaper00026980; WBPaper00065841
- flp-20: enriched, WBPaper00050990 | partial, WBPaper00060815
- gob-1: WBPaper00026837 | enriched, WBPaper00037950
- aho-3: WBPaper00040997
- ugt-16 (UDP-glucuronosyltransferase): WBPaper00037704 | enriched, WBPaper00037950; WBPaper00049334; WBPaper00051039
- stl-1 (Stomatin-like protein stl-1): WBPaper00044657 | enriched, WBPaper00026980
- aex-2: partial, WBPaper00064204
- pnp-1: WBPaper00006525; WBPaper00061319 | enriched, WBPaper00026980; WBPaper00029359; WBPaper00037950; 4 more
- aqp-1: WBPaper00029039 | enriched, WBPaper00037950; WBPaper00051039; WBPaper00065841
- mrp-1: enriched, WBPaper00051039 | partial, WBPaper00002619; WBPaper00026626
- hmit-1.3: WBPaper00006525; WBPaper00038529 | enriched, WBPaper00037950; WBPaper00051039
- sid-2: WBPaper00030758; WBPaper00062669 | enriched, WBPaper00050990; WBPaper00051039
- ptp-4A2: enriched, WBPaper00026980; WBPaper00051039; WBPaper00051245
- znf-706: enriched, WBPaper00026980; WBPaper00046338; WBPaper00051245
- Y105C5A.24: enriched, WBPaper00026980; WBPaper00037950; WBPaper00049334; 1 more
- nhr-115: enriched, WBPaper00046338; WBPaper00050990; WBPaper00051039
- ZC239.15: enriched, WBPaper00026980; WBPaper00037950; WBPaper00050990; 1 more
- rotr-1: enriched, WBPaper00037950; WBPaper00050990; WBPaper00051039; 2 more
- C15C8.4: WBPaper00060815
- lec-11: WBPaper00006525 | enriched, WBPaper00026980; WBPaper00037950; WBPaper00049334; 3 more
- ZC373.5 (putative methylthioribulose-1-phosphate dehydratase): WBPaper00006525 | enriched, WBPaper00029359; WBPaper00037950; WBPaper00050990
- kcc-2 (K+/Cl-Cotransporter): WBPaper00035082 | enriched, WBPaper00051039
- pck-2: WBPaper00006525; WBPaper00059520; WBPaper00060127 | enriched, WBPaper00026980; WBPaper00029359; WBPaper00037950; 1 more
- ftt-2: WBPaper00002793; WBPaper00027763 | enriched, WBPaper00040985
- csr-1: WBPaper00065028
- clec-51: enriched, WBPaper00026980; WBPaper00037950; WBPaper00051039; 1 more
- F55G11.8: enriched, WBPaper00026980; WBPaper00037950; WBPaper00049334; 2 more
- sdhb-1: WBPaper00006525 | enriched, WBPaper00026980; WBPaper00029359
- F21A3.11 (Purple acid phosphatase): enriched, WBPaper00026980; WBPaper00049334; WBPaper00051039; 1 more
- trxr-1: WBPaper00037973; WBPaper00041336
- ing-3: WBPaper00032356
- sptl-1 (Serine palmitoyltransferase 1): WBPaper00056822 | enriched, WBPaper00037950
- Y32F6A.4: enriched, WBPaper00026980; WBPaper00037950; WBPaper00040985; 3 more
- nhr-65: WBPaper00029055 | enriched, WBPaper00046338; WBPaper00050990
- ser-1: partial, WBPaper00028900
- lgl-1: WBPaper00037740 | enriched, WBPaper00040985
- tsp-9: enriched, WBPaper00026980; WBPaper00050990; WBPaper00051039; 1 more
- rpn-8: WBPaper00006525 | enriched, WBPaper00026980; WBPaper00029359
- ife-2: WBPaper00029088; WBPaper00036364 | enriched, WBPaper00026980
- unc-130 (Forkhead box protein unc-130): WBPaper00004380 | enriched, WBPaper00040985; WBPaper00046338
- nhr-36 (Nuclear hormone receptor E75): enriched, WBPaper00046338; WBPaper00049334; WBPaper00050990
- T27F6.6: WBPaper00006525 | enriched, WBPaper00026980; WBPaper00050990
- F58G6.7: enriched, WBPaper00026980; WBPaper00037950; WBPaper00050990; 1 more
- alh-1: WBPaper00006525 | enriched, WBPaper00026980; WBPaper00029359; WBPaper00037950; 1 more
- hpo-34: enriched, WBPaper00026980; WBPaper00037950; WBPaper00040985; 4 more
- erg-28 (putative ergosterol biosynthetic protein 28 homolog): WBPaper00050742
- memo-1: enriched, WBPaper00026980 | partial, WBPaper00050656
- fah-1: WBPaper00031468 | enriched, WBPaper00026980; WBPaper00051039
- ubq-2: WBPaper00002284
- fasn-1: WBPaper00037955
- lmd-3: WBPaper00006525; WBPaper00044238
- D1044.1: enriched, WBPaper00051245; WBPaper00061340
- phf-5 (PHD finger-like domain-containing protein 5A): WBPaper00005466 | enriched, WBPaper00050990
- F16H6.10 (FTH domain-containing protein): enriched, WBPaper00026980; WBPaper00037950; WBPaper00051039; 1 more
- rabx-5: WBPaper00060348
- dod-3 (Downstream Of DAF-16 (regulated by DAF-16)): enriched, WBPaper00026980; WBPaper00037950; WBPaper00040985; 4 more
- pals-20: enriched, WBPaper00049334; WBPaper00050990 | partial, WBPaper00065984
- let-721: WBPaper00006525; WBPaper00035219 | enriched, WBPaper00037950
- rund-1: WBPaper00006525; WBPaper00045066
- F44B9.5: uncertain, WBPaper00005281
- srd-15: WBPaper00006525; WBPaper00053510 | enriched, WBPaper00029359
- hsp-1: WBPaper00006525; WBPaper00002044; WBPaper00056737 | enriched, WBPaper00026980
- dlc-1: WBPaper00039784; WBPaper00044144; WBPaper00058717 | partial, WBPaper00006525
- C11D2.4: WBPaper00006525 | enriched, WBPaper00029359; WBPaper00037950
- acdh-10: WBPaper00031914; WBPaper00031915 | enriched, WBPaper00037950
- pqm-1: WBPaper00041419; WBPaper00027683; WBPaper00029055; 4 more | enriched, WBPaper00026980; WBPaper00037950; WBPaper00049334; 3 more
- pept-1: WBPaper00006186; WBPaper00041915 | enriched, WBPaper00026980; WBPaper00037950; WBPaper00049334; 1 more
- aman-1: WBPaper00006525 | enriched, WBPaper00037950; WBPaper00061340
- F54C9.3: enriched, WBPaper00026980; WBPaper00037950; WBPaper00040985; 4 more
- mig-1: WBPaper00030839 | enriched, WBPaper00029359
- asp-3: WBPaper00005281 | enriched, WBPaper00026980; WBPaper00028802; WBPaper00037950; 4 more
- ceh-91: WBPaper00006525; WBPaper00029055
- cat-4: enriched, WBPaper00026980; WBPaper00037950; WBPaper00049334; 1 more
- unc-119: uncertain, WBPaper00054879
- nmad-1: WBPaper00006525; WBPaper00041915 | enriched, WBPaper00026980
- nhr-206: WBPaper00029055; WBPaper00036257 | enriched, WBPaper00026980; WBPaper00046338; WBPaper00050990
- gakh-1: WBPaper00026667 | enriched, WBPaper00037950
- tag-250: partial, WBPaper00005281
- K08D8.7: enriched, WBPaper00049334; WBPaper00050990; WBPaper00051039; 1 more
- lgmn-1: enriched, WBPaper00026980; WBPaper00037950; WBPaper00040985; 4 more
- K11H12.4: enriched, WBPaper00037950; WBPaper00049334; WBPaper00051039; 1 more
- asp-18 (Peptidase A1 domain-containing protein): WBPaper00006525; WBPaper00041915
- C52D10.3: enriched, WBPaper00037950; WBPaper00051039; WBPaper00051245; 1 more
- pmp-5 (ABC transmembrane type-1 domain-containing protein;ABC transporter domain-containing protein): WBPaper00006525 | enriched, WBPaper00037950; WBPaper00040985; WBPaper00049334; 1 more
- gyg-1: WBPaper00038444 | enriched, WBPaper00029359
- gsr-1: WBPaper00006525; WBPaper00042271; WBPaper00049591
- wdr-5.1: WBPaper00032309
- acl-7: enriched, WBPaper00037950; WBPaper00050990; WBPaper00051039; 1 more
- alh-4: WBPaper00061653 | enriched, WBPaper00026980
- mab-3: WBPaper00004324; WBPaper00066894
- ins-26: partial, WBPaper00042184; WBPaper00045617
- cnnm-2: enriched, WBPaper00026980; WBPaper00037950; WBPaper00049334; 4 more
- fox-1: WBPaper00031074
- sulp-7: WBPaper00025075 | enriched, WBPaper00051039
- pgp-3: WBPaper00006525; WBPaper00001717; WBPaper00024561; 1 more | enriched, WBPaper00051039
- rev-1 (DNA repair protein REV1): WBPaper00027104
- W03A5.2: enriched, WBPaper00037950; WBPaper00040985; WBPaper00050990; 1 more
- trx-3: WBPaper00006525; WBPaper00044569 | enriched, WBPaper00037950; WBPaper00040985; WBPaper00051039
- btbd-10: WBPaper00006525 | partial, WBPaper00005281 | uncertain, WBPaper00005281
- daf-6: partial, WBPaper00025237
- mir-231: WBPaper00032329; WBPaper00053778
- hpo-6 (CUB_2 domain-containing protein): enriched, WBPaper00026980; WBPaper00037950; WBPaper00050990; 2 more
- daf-12: WBPaper00004181
- dnj-27: WBPaper00042360
- ins-2: WBPaper00042184
- math-42: WBPaper00005281 | enriched, WBPaper00037950; WBPaper00061340
- let-70: enriched, WBPaper00026980 | uncertain, WBPaper00002501
- mel-32: WBPaper00006525 | enriched, WBPaper00026980; WBPaper00029359; WBPaper00037950; 1 more
- ttc-1 (TPR_REGION domain-containing protein): WBPaper00006525 | enriched, WBPaper00026980; WBPaper00029359; WBPaper00050990
- ins-4: partial, WBPaper00042184; WBPaper00045617
- dct-11: enriched, WBPaper00026980; WBPaper00037950; WBPaper00049334; 2 more
- pen-2: WBPaper00005374
- let-99: enriched, WBPaper00029359; WBPaper00050990
- dct-16 (DAF-16/FOXO Controlled, germline Tumor affecting): enriched, WBPaper00051039; WBPaper00051245; WBPaper00061340; 2 more
- aco-1 (Cytoplasmic aconitate hydratase): WBPaper00005281; WBPaper00005703 | enriched, WBPaper00026980; WBPaper00037950; WBPaper00051039
- nsy-1: WBPaper00004669; WBPaper00006525
- T19D12.1: enriched, WBPaper00026980; WBPaper00037950; WBPaper00040985; 1 more
- lin-14: WBPaper00001137; WBPaper00001468 | enriched, WBPaper00051039
- let-7: WBPaper00032329; WBPaper00041775; WBPaper00045911; 1 more
- F37B4.10: WBPaper00041419 | enriched, WBPaper00046338
- elt-7: WBPaper00006525; WBPaper00028568; WBPaper00037112 | enriched, WBPaper00029359; WBPaper00037950; WBPaper00046338; 2 more
- nhr-203: enriched, WBPaper00046338; WBPaper00050990; WBPaper00051039
- spp-10: WBPaper00006525 | enriched, WBPaper00026980; WBPaper00051039
- clec-65: WBPaper00003859 | enriched, WBPaper00026980; WBPaper00037950; WBPaper00049334; 2 more
- fbp-1: WBPaper00006525 | enriched, WBPaper00026980; WBPaper00029359
- eat-6: WBPaper00031996
- ipla-2 (Intracellular phospholipase A2): WBPaper00045355
- har-1: WBPaper00038444
- mtl-2: WBPaper00001688; WBPaper00024351 | enriched, WBPaper00026980; WBPaper00037950; WBPaper00040985; 4 more
- snt-5 (C2 domain-containing protein): enriched, WBPaper00040985; WBPaper00049334; WBPaper00050990; 1 more
- cri-1 (Headcase middle domain-containing protein): enriched, WBPaper00050990 | partial, WBPaper00044287
- nas-19: WBPaper00006525; WBPaper00035910
- fil-2: WBPaper00033126
- scav-5: enriched, WBPaper00026980; WBPaper00037950; WBPaper00040985; 1 more
- glo-2: WBPaper00041456
- ctps-1: WBPaper00006525; WBPaper00059294 | enriched, WBPaper00050990
- cki-1: WBPaper00003201 | enriched, WBPaper00026980 | partial, WBPaper00006027
- Y110A7A.21: enriched, WBPaper00051039; WBPaper00061340; WBPaper00065841
- slc-17.5: enriched, WBPaper00037950; WBPaper00040985; WBPaper00049334; 1 more
- dkf-2: WBPaper00006525; WBPaper00030933; WBPaper00033117 | enriched, WBPaper00029359
- C52B11.5 (NF-kappa-B inhibitor-interacting Ras-like protein 1): enriched, WBPaper00037950; WBPaper00049334; WBPaper00050990; 3 more
- nhr-23: WBPaper00042262 | partial, WBPaper00042262 | uncertain, WBPaper00003081
- bre-1: WBPaper00038444 | enriched, WBPaper00026980; WBPaper00029359; WBPaper00037950; 2 more
- Y37H2A.14: enriched, WBPaper00037950; WBPaper00061651; WBPaper00065841
- nhr-68 (NR LBD domain-containing protein;Nuclear hormone receptor family member nhr-68): WBPaper00005281; WBPaper00029055 | enriched, WBPaper00037950; WBPaper00049334; WBPaper00051039
- kola-3 (EGF-like domain-containing protein): enriched, WBPaper00037950; WBPaper00049334; WBPaper00051039; 1 more
- dct-18: WBPaper00006525 | enriched, WBPaper00026980; WBPaper00028802; WBPaper00037950; 6 more
- nhr-66: WBPaper00005281; WBPaper00042262; WBPaper00060702 | enriched, WBPaper00040985 | uncertain, WBPaper00042262
- cebp-2: WBPaper00041419; WBPaper00049248 | enriched, WBPaper00046338
- mab-23: partial, WBPaper00005463
- C49A9.6 (MATH (Meprin-associated Traf homology) domain containing): enriched, WBPaper00026980; WBPaper00037950; WBPaper00049334; 2 more
- pho-1: enriched, WBPaper00037950; WBPaper00040985; WBPaper00050990; 2 more | partial, WBPaper00024976
- nemp-1: WBPaper00044287 | partial, WBPaper00044287
- H20E11.1 (CUB-like domain-containing protein): enriched, WBPaper00037950; WBPaper00050990; WBPaper00051039; 1 more
- C09F5.1: WBPaper00053826
- ets-4: WBPaper00006525; WBPaper00029055; WBPaper00037624 | enriched, WBPaper00029359; WBPaper00049334; WBPaper00051039
- rsd-3: WBPaper00049720
- lfe-2: WBPaper00003017 | enriched, WBPaper00026980; WBPaper00051039; WBPaper00051245
- lin-36: WBPaper00003632
- nhr-13: WBPaper00029055 | enriched, WBPaper00040985; WBPaper00046338; WBPaper00050990
- irg-3: enriched, WBPaper00037950; WBPaper00049334; WBPaper00051039; 1 more
- clec-52: WBPaper00006525; WBPaper00026980 | enriched, WBPaper00026980; WBPaper00028802; WBPaper00037950; 2 more
- smd-1: WBPaper00024333 | enriched, WBPaper00026980; WBPaper00037950; WBPaper00051039; 1 more
- C03B1.13: enriched, WBPaper00037950; WBPaper00049334; WBPaper00050990; 2 more
- hsf-1: WBPaper00039792; WBPaper00040689
- ins-1: WBPaper00004623; WBPaper00028757; WBPaper00060504 | partial, WBPaper00042184
- vwa-8: WBPaper00006525 | enriched, WBPaper00037950 | partial, WBPaper00006525
- ttr-49: enriched, WBPaper00026980; WBPaper00037950; WBPaper00049334; 3 more
- inx-16: WBPaper00031001; WBPaper00034741 | enriched, WBPaper00037950; WBPaper00050990; WBPaper00061340
- T12D8.5: enriched, WBPaper00026980; WBPaper00037950; WBPaper00049334; 1 more
- gstk-2: WBPaper00035091
- daf-22: WBPaper00032517; WBPaper00033435; WBPaper00049951; 1 more | enriched, WBPaper00037950; WBPaper00051039; WBPaper00061340
- tlp-1: WBPaper00029055 | enriched, WBPaper00040985 | partial, WBPaper00005188
- C39H7.4: enriched, WBPaper00037950; WBPaper00040985; WBPaper00051039; 1 more
- drl-1: WBPaper00062171 | enriched, WBPaper00026980; WBPaper00050990; WBPaper00051039
- K05B2.2: WBPaper00044287 | enriched, WBPaper00026980
- glo-1: WBPaper00025094 | enriched, WBPaper00037950; WBPaper00050990; WBPaper00051039; 2 more
- agef-1: WBPaper00040913
- itx-1: WBPaper00037763 | enriched, WBPaper00037950; WBPaper00049334; WBPaper00051039; 1 more
- F23F12.3: enriched, WBPaper00026980; WBPaper00040985; WBPaper00050990; 1 more
- gpdh-1: WBPaper00028383 | enriched, WBPaper00050990; WBPaper00051039
- plc-2: enriched, WBPaper00037950; WBPaper00049334; WBPaper00051039; 2 more
- ZC204.12: enriched, WBPaper00026980; WBPaper00037950; WBPaper00065841 | partial, WBPaper00027683
- prk-1: WBPaper00006525 | enriched, WBPaper00026980; WBPaper00029359
- tth-1: WBPaper00006525; WBPaper00023907
- lnkn-1: WBPaper00046064
- C05G5.1: WBPaper00038444 | enriched, WBPaper00026980; WBPaper00029359; WBPaper00051039

Identifier: WBbt:0005772
Parent terms: is a organ; part of digestive tract; part of alimentary system
Child terms with annotated genes: intestinal lumen (1); intestinal cell (612); intestinal muscle (930)
